Organism: Homo sapiens
Source: GenCC gene-disease validity submissions

Genes (1):
- SFTPC (surfactant protein C): definitive (autosomal dominant, ClinGen) PMID:11207353 PMID:11991887; supportive (autosomal dominant, Orphanet) PMID:25782673

Disease: SFTPC-related interstitial lung disease
Identifier: MONDO:0018603
